Organism: Homo sapiens
Source: Harmonizome dataset HMDB Metabolites of Enzymes
Set type: metabolite
Association: protein-metabolite associations by manual literature curation
Measurement: association by literature curation

Genes (34):
- APOA1 (apolipoprotein A1)
- APOA4 (apolipoprotein A4)
- APOA5 (apolipoprotein A5)
- APOB (apolipoprotein B)
- APOC3 (apolipoprotein C3)
- APOE (apolipoprotein E)
- CD36 (CD36 molecule (CD36 blood group))
- CEL (carboxyl ester lipase)
- CES1 (carboxylesterase 1)
- CETP (cholesteryl ester transfer protein)
- CPT1A (carnitine palmitoyltransferase 1A)
- CPT1B (carnitine palmitoyltransferase 1B)
- CPT2 (carnitine palmitoyltransferase 2)
- DGAT1 (diacylglycerol O-acyltransferase 1)
- DGAT2 (diacylglycerol O-acyltransferase 2)
- LIPA (lipase A, lysosomal acid type)
- LIPC (lipase C, hepatic type)
- LIPE (lipase E, hormone sensitive type)
- LIPF (lipase F, gastric type)
- LIPG (lipase G, endothelial type)
- LPL (lipoprotein lipase)
- MGLL (monoglyceride lipase)
- MOGAT1 (monoacylglycerol O-acyltransferase 1)
- MOGAT2 (monoacylglycerol O-acyltransferase 2)
- MOGAT3 (monoacylglycerol O-acyltransferase 3)
- MTTP (microsomal triglyceride transfer protein)
- P4HB (prolyl 4-hydroxylase subunit beta)
- PLB1 (phospholipase B1)
- PNLIP (pancreatic lipase)
- PNLIPRP1 (pancreatic lipase related protein 1)
- PNLIPRP2 (pancreatic lipase related protein 2 (gene/pseudogene))
- PNPLA3 (patatin like domain 3, 1-acylglycerol-3-phosphate O-acyltransferase)
- PNPLA4 (patatin like domain 4, phospholipase and triacylglycerol lipase)
- SLC27A1 (solute carrier family 27 member 1)

Set: TG(18:3(6Z,9Z,12Z)/o-18:0/20:2n6)
Link: http://www.hmdb.ca/metabolites/HMDB53252
